Transcription factor: ZNF667 (zinc finger protein 667)
Species: Homo sapiens
Database: TFLink, small- and large-scale evidence

Targets (128):
- ADAP2 (ArfGAP with dual PH domains 2)
- AP3B2 (adaptor related protein complex 3 subunit beta 2)
- AP3S2 (adaptor related protein complex 3 subunit sigma 2)
- AURKAIP1 (aurora kinase A interacting protein 1)
- BMS1 (BMS1 ribosome biogenesis factor)
- BPGM (bisphosphoglycerate mutase)
- BRF2 (BRF2 general transcription factor IIIB subunit)
- BRIX1 (biogenesis of ribosomes BRX1)
- C11orf52 (chromosome 11 open reading frame 52)
- C17orf75 (chromosome 17 open reading frame 75)
- C19orf12 (chromosome 19 open reading frame 12)
- CACYBP (calcyclin binding protein)
- CCAR2 (cell cycle and apoptosis regulator 2)
- CCDC24 (coiled-coil domain containing 24)
- CCNC (cyclin C)
- CDC42SE1 (CDC42 small effector 1)
- CDK5RAP1 (CDK5RAP1 mitochondrial tRNA methylthiotransferase)
- CNBD2 (cyclic nucleotide binding domain containing 2)
- COX16 (cytochrome c oxidase assembly factor COX16)
- DHX33 (DEAH-box helicase 33)
- DMAP1 (DNA methyltransferase 1 associated protein 1)
- DMKN (dermokine)
- DNASE1L1 (deoxyribonuclease 1 like 1)
- DRG2 (developmentally regulated GTP binding protein 2)
- DSCC1 (DNA replication and sister chromatid cohesion 1)
- DSTYK (dual serine/threonine and tyrosine protein kinase)
- EFCAB7 (EF-hand calcium binding domain 7)
- EME2 (essential meiotic structure-specific endonuclease subunit 2)
- ENDOG (endonuclease G)
- ENPP3 (ectonucleotide pyrophosphatase/phosphodiesterase 3)
- EYA3 (EYA transcriptional coactivator and phosphatase 3)
- FRA10AC1 (FRA10A associated CGG repeat 1)
- GABPB2 (GA binding protein transcription factor subunit beta 2)
- GFM2 (GTP dependent ribosome recycling factor mitochondrial GFM2)
- GIN1 (gypsy retrotransposon integrase 1)
- GOLGA3 (golgin A3)
- GPBP1L1 (GC-rich promoter binding protein 1 like 1)
- GPHA2 (glycoprotein hormone subunit alpha 2)
- GTF2H4 (general transcription factor IIH subunit 4)
- IBTK (inhibitor of Bruton tyrosine kinase)
- IFT56 (intraflagellar transport 56)
- INTS14 (integrator complex subunit 14)
- INTS5 (integrator complex subunit 5)
- IPO4 (importin 4)
- ITGB3BP (integrin subunit beta 3 binding protein)
- KCTD10 (potassium channel tetramerization domain containing 10)
- LIN37 (lin-37 DREAM MuvB core complex component)
- LRRC49 (leucine rich repeat containing 49)
- LSG1 (large 60S subunit nuclear export GTPase 1)
- MAN2C1 (mannosidase alpha class 2C member 1)
- MAP2K1 (mitogen-activated protein kinase kinase 1)
- MBTPS2 (membrane bound transcription factor peptidase, site 2)
- MED23 (mediator complex subunit 23)
- METTL15 (methyltransferase 15, mitochondrial 12S rRNA N4-cytidine)
- MKS1 (MKS transition zone complex subunit 1)
- MRPL44 (mitochondrial ribosomal protein L44)
- MRPS34 (mitochondrial ribosomal protein S34)
- MTOR (mechanistic target of rapamycin kinase)
- MTR (5-methyltetrahydrofolate-homocysteine methyltransferase)
- MYH14 (myosin heavy chain 14)
- NBPF1 (NBPF member 1)
- NDUFAF1 (NADH:ubiquinone oxidoreductase complex assembly factor 1)
- NDUFS7 (NADH:ubiquinone oxidoreductase core subunit S7)
- NME1 (NME/NM23 nucleoside diphosphate kinase 1)
- NME2 (NME/NM23 nucleoside diphosphate kinase 2)
- NOP16 (NOP16 nucleolar protein)
- NSA2 (NSA2 ribosome biogenesis factor)
- NUDT19 (nudix hydrolase 19)
- NUF2 (NUF2 component of NDC80 kinetochore complex)
- PAAT
- PCYT1A (phosphate cytidylyltransferase 1A, choline)
- PHIP (PHIP subunit of CUL4-Ring ligase complex)
- PHYH (phytanoyl-CoA 2-hydroxylase)
- POLR3B (RNA polymerase III subunit B)
- PPIP5K2 (diphosphoinositol pentakisphosphate kinase 2)
- PPM1K (protein phosphatase, Mg2+/Mn2+ dependent 1K)
- PRC1 (protein regulator of cytokinesis 1)
- PSMB6 (proteasome 20S subunit beta 6)
- PSMD3 (proteasome 26S subunit, non-ATPase 3)
- PSTK (phosphoseryl-tRNA kinase)
- RAD1 (RAD1 checkpoint DNA exonuclease)
- RBBP5 (RB binding protein 5, histone lysine methyltransferase complex subunit)
- RGS5 (regulator of G protein signaling 5)
- RPL37 (ribosomal protein L37)
- RPL4 (ribosomal protein L4)
- RRM2B (ribonucleotide reductase regulatory TP53 inducible subunit M2B)
- SCAND1 (SCAN domain containing 1)
- SERP1 (stress associated endoplasmic reticulum protein 1)
- SF3A3 (splicing factor 3a subunit 3)
- SLC24A1 (solute carrier family 24 member 1)
- SMARCD2 (SWI/SNF related BAF chromatin remodeling complex subunit D2)
- SMG5 (SMG5 nonsense mediated mRNA decay factor)
- SMG7 (SMG7 nonsense mediated mRNA decay factor)
- SMG8 (SMG8 nonsense mediated mRNA decay factor)
- STUM (stum, mechanosensory transduction mediator homolog)
- SYNRG (synergin gamma)
- TAFAZZIN (tafazzin, phospholipid-lysophospholipid transacylase)
- TAOK1 (TAO kinase 1)
- TARS2 (threonyl-tRNA synthetase 2, mitochondrial)
- TBC1D19 (TBC1 domain family member 19)
- TEFM (transcription elongation factor, mitochondrial)
- THAP10 (THAP domain containing 10)
- TIPIN (TIMELESS interacting protein)
- TMA16 (translation machinery associated 16 homolog)
- TMEM130 (transmembrane protein 130)
- TMEM242 (transmembrane protein 242)
- TMEM69 (transmembrane protein 69)
- TMEM79 (transmembrane protein 79)
- TP53BP2 (tumor protein p53 binding protein 2)
- TSLIG3B (tRNA splicing ligase complex subunit 3B)
- TUT1 (terminal uridylyl transferase 1, U6 snRNA-specific)
- UBE3B (ubiquitin protein ligase E3B)
- UTP3 (UTP3 small subunit processome component)
- VARS2 (valyl-tRNA synthetase 2, mitochondrial)
- VTI1A (vesicle transport through interaction with t-SNAREs 1A)
- WARS1 (tryptophanyl-tRNA synthetase 1)
- WDR11 (WD repeat domain 11)
- WDR24 (WD repeat domain 24)
- WDR36 (WD repeat domain 36)
- ZBTB35 (zinc finger and BTB domain containing 35)
- ZDHHC6 (zDHHC palmitoyltransferase 6)
- ZNF205 (zinc finger protein 205)
- ZNF227 (zinc finger protein 227)
- ZNF302 (zinc finger protein 302)
- ZNF461 (zinc finger protein 461)
- ZNF579 (zinc finger protein 579)
- ZNF609 (zinc finger protein 609)
- ZWILCH (zwilch kinetochore protein)
